# TCF12 (transcription factor 12)

Organism: Homo sapiens
Source: ChEA3 tissue library, cervix
Content: genes co-expressed with the factor in samples of this tissue

Co-expressed genes (300):
TUSC3, EPHA7, CFH, CLGN, FAM117B, SH3D19, TNKS, PRTFDC1, ELP2, NNT, SLC30A9, CCDC136, CREB3L2, SEC24A, XPO7, XRCC5, AHCYL2, KLF12, HGSNAT, AC008914.1, NFIX, GAB1, NRSN2, IDH1, RHOBTB3,
PPM1AP1, CNOT7, SLC7A11, PJA2, EIF3C, SPOCK3, ACO1, PCYOX1, EIF4G3, OPN1SW, SEC24D, SLC35B4, ZNF385B, TPGS2, COL25A1, ME1, RAB31, SPMAP2L, CCNG1, SLC16A14, STRADB, GNB1, ADAM12, RAI14, EPHA6,
AADAT, EXOC4, CCDC6, CUL3, PCDHB10, SGCE, MAP2, PTPN13, POLR2M, NOX1, SEMA3A, KIF26B, SMARCA1, UBE2H, PLEKHA2, PCDHB8, PCDHB12, GRSF1, PARD3B, MKX, CYFIP2, LRRCC1, RFLNB, SCRN3, BACE1,
ADGRA2, PGD, GPAT4, ARNT, P4HA3, LUZP2, RP11-49I11.3, METTL9, BOD1, TSPAN18, CPE, ZDHHC2, CLCN3, DHX40, SESTD1, KLHDC10, ADAMTS3, PLCB4, CTTNBP2, GULP1, DGKI, BBS9, PLPPR4, OLFM1, KANK4,
ATP8B2, SLC26A10P, MYOC, PALLD, ALPL, ODAD2, RP11-598P20.3, ZBTB38, LIX1L, CLIC4, OSBPL10, TMEM237, SLC45A1, FBXO10, ZC3H7A, ETF1, EIF2AK4, RNF212, PCDHB18P, MCFD2, DZIP1, VEZF1, SNED1, B3GNT9, FKBP9,
C8orf88, CACNA2D1, TMTC1, AMD1P3, CALD1, DCTN4, STAC, SLC2A13, BAZ1B, NAP1L1, FAM114A1, PCDHB15, CUL4A, COL16A1, TRPA1, PRKCA, PPP2R2A, TMEM38A, KCTD9, SH3BP4, AP2B1, CALU, TBC1D1, NLRP1, GBE1,
RP11-49I11.2, GLIS3, PARD3, ALX4, PCDHGB1, PTPN11, TPM4, TBXT, DPYSL3, CCNI, AC108463.2, METTL21C, SCARA5, BCHE, POGLUT3, PDGFRL, SEPTIN10, ARMCX5, RPS6KA2, PDSS2, GPRASP2, MOCOS, IFNE, KDELR3, CR2,
PBX1, TOP2B, SCRN1, USO1, SPOCK1, ADAM23, ADGRL4, C6orf58, PROS1, CUL4B, UBE2J1, BTBD8, PHYH, HDAC2, CTD-2514C3.1, NUDT4, RP11-21I4.3, BEND6, CSNK2A2, VTI1B, CAMLG, ABL1, MFHAS1, MFAP2, AC026150.6,
PROX1, SMARCA5, ZNF804A, NECTIN3, TENM1, CRACD, ZMYND11, SHISA4, ZCCHC14, CSDE1, LHFPL3, AKAP11, SLC2A12, VIPAS39, ETV1, ZNF184, EIF3A, FIG4, PRAF2, CAPRIN1, AL358113.1, NAA11, KCNU1, DTX3, CHRM4,
TCAF1, SENP1, OSBPL1A, RBMS2, NUDCD3, DNM1, FNDC9, PCDHB7, SLC4A4, SETD7, MIMS2, ASNSD1, GSTA4, PPP1R1C, WDR25, XPR1, GARS1, TRPC3, DIXDC1, C6orf89, EIF3F, IFNWP2, AC108448.2, PRUNE1, NSUN7,
H2AZ2, MAML3, ROBO2, AGTR1, SUCLG2, OSBP, PRRC1, ADH5, CTD-2027I19.2, ASNS, AGPS, GOLGA6L3P, ALMS1P1, DNALI1, AC131263.1, ASTN1, IPO5, MINDY1, AACSP1, NLN, HPF1, RPSAP70, SCARA3, COPA, RNF182,
MAP2K5, RCBTB1, PRUNE2, RAD50, ACOT12, FOCAD, ZC4H2, IPO7, RIMOC1, NKAIN3, RAB23, KHDRBS3, CPZ, PCMTD2, NAALADL1, NPR2, MAP1B, VPS45, CCNY, TEAD2, ST3GAL3, LOX, SLC7A2, AXIN2, SAMD14
